KLF13 (KLF transcription factor 13)
Homo sapiens, TransmiR v3, ChIP-seq

Level 1: binding at a predicted promoter (12):
hsa-mir-1302-3, hsa-mir-7-3, hsa-mir-4793, hsa-mir-106b, hsa-mir-12136, hsa-mir-25, hsa-mir-6787, hsa-mir-4503, hsa-mir-4530, hsa-mir-4485, hsa-mir-93, hsa-mir-4258

Level 2: binding at a promoter supported by high-throughput data (16):
- hsa-mir-1236
- hsa-mir-1227
- hsa-mir-1914
- hsa-mir-548aw
- hsa-mir-340
- hsa-mir-1322
- hsa-mir-6866
- hsa-mir-3177
- hsa-mir-647
- hsa-mir-7109
- hsa-mir-6789
- hsa-mir-5697
- hsa-mir-4651
- hsa-mir-3121
- hsa-mir-4750
- hsa-mir-6846
